Organism: Homo sapiens
Source: GTRD 20.06 (part 4 of 5)
Method: at least one ChIP-seq meta-cluster of the factor in the promoter, -1000 to +100 bp from the transcription start site

Bound genes, continued:
HECTD1 TOMM40L ENSG00000258536 LAMB3 CD163L1 PRMT2 OR10AE3P RAB18 MARCHF8 AC012317.1 FSCN2 MACROD1 PEX5 ARPC5 LIX1L-AS1 POTEF AC006205.1 AL512625.2 EPHA1 CLIC2 RHOF COX6CP7 AC010487.3 RPA2 ENSG00000250159
IQCN MMP16 CYTH1 TLR5 TNFRSF1A SYNJ2 SRSF9 TMEM123 CAPZA2 CRKL LTAP1 GATM OBSCN-AS1 LOC105378289 ITGB1BP1 HUS1 MIR1538 S100A8 SRBD1 RNU6-1094P ENSG00000205424 HYCC2 C1orf159 RPS17P16 AC113608.2
LZTR1 MIR149 CD244 MLH1 ZNF354A VGLL4 ENSG00000267322 ATG9B MT-TN SHB ENSG00000228242 ETF1 ENSG00000228801 ENSG00000243300 MIR6715B ENSG00000227790 TRIM27 LCK ENSG00000227803 NISCH ZNF548 FIG4 ENSG00000239926 PPIF PDP2
ZNF326 SRCIN1 PHF14 PHLDB2 LINC02068 HOXA4 TOR1A AC008687.3 ENSG00000250362 PDLIM2 MATCAP2 ENSG00000224238 DDX41 LHFPL2 ENSG00000259753 ENSG00000254979 ENSG00000242791 PRKG1-AS1 PIGM SMIM12 CCT2 KCTD10 ENSG00000273721 FXR2 PIP4P1
PDCD4 PTGS1 SRSF10 ENSG00000258325 GPN1 ATXN1 ZBTB35 PPP1R13L UBQLN1 IRAK4 ABT1 ERI2 BCAR4 SPIN1 SPATA20 PIK3C3 SLC17A7 RIPK1 PDXP-DT FUT8 ENSG00000251838 SCAF4 ENSG00000260706 SARAF ENSG00000280155
SLC9D1 TRAF3IP2-AS1 STK32A ADPGK ANO8 CABP1-DT TMEM126B MIR5702 FASTKD1 CALHM4 POR C5orf24 ENSG00000235944 AL353581.1 CFAP90 TOMM70 COMMD2 SLC25A32 AC073046.1 FAM110C DOCK8 RASGRP1 OPLAH ENSG00000218976 SLC26A1
CGGBP1 RRP15 TWIST1 PLAGL2 ENSG00000259054 FGD3 WDR86 RPL21P7 LMOD1 TDRD7 ZGRF1 TTC7B LINC01126 TRMT9B MED24 PRDM2 TRPM4 SVIP PCIF1 COXFA4L2 HDLBP PTK7 ENSG00000262302 WDR43 LINC02482
TMEM205 MIR4676 CSF2RA LOC105376292 RNVU1-14 SPMIP4 FGF12 CASD1 TRNAU1AP LOC124900490 TCEAL3 GUCY1A1 PRSS27 SEC22A AP4M1 TTC6 GPALPP1 MNX1 ISOC1 PDS5A CMAHP DAXX PSMB3 PGLYRP2 DAPP1
PIK3CB RDH14 PGP LOC105371200 POU2F2 ZNF761 CLDN6 AC243965.2 CERS5 HCP5 HIPK1-AS1 CCHCR1 ZHX2 ENSG00000237276 ARHGEF4 ENSG00000238166 DAND5 SNAPC2 HEPACAM2 ENSG00000279865 PFDN1 ATG9A EAF2 GIHCG TRIM28
ENSG00000232354 TMTC2 ADA ENSG00000253125 TTC21A ENSG00000269110 SNHG21 MAIP1 ENSG00000237227 ENSG00000224311 PIH1D2 TPGS1 TBC1D10B RNU6-821P ZNF99 MIR5695 GAS5 SRPK2 GRAMD2A ENSG00000231840 C3orf80 ENSG00000258446 MORN2 DEAF1 PCDHGB9P
TNF AC108058.1 CUTALP TTC41P ZNF302 AL691482.3 URM1 ARHGAP29-AS1 SVOPL ZNF441 LINC01116 ENSG00000272888 RAB40AL PIK3CA LINC00452 BRWD1 ENSG00000255121 EXOSC8 CATSPER2P1 ENSG00000259641 SLC25A38 FBXL5 AC008738.1 POLD1 AL365203.2
ENSG00000254842 POLR1B PTPRK VMA21 DENND4B ENSG00000235079 UBE2I SNORD25 ZNF438 ZDHHC14 HPF1 GIGYF2 NACA4P AL359551.1 MT-TM PSMG3-AS1 TTC39B ENSG00000223774 COX11 MDGA1 SMC5 SPART MIR5188 SLC16A1 AC010745.4
RAB17-DT GULP1 ENSG00000267174 TVP23C-CDRT4 C13orf46 RNA5SP456 AP000892.1 AP003419.2 ENSG00000205488 E2F8 MRNIP-DT POLN RPL7 RNF13 SNPH SMARCA4 MIR373 NPR1 SNORD14E NFYC CD274 CCT4 DKK3 PLEKHF1 CEP85
ZNF202 LONRF1 TMPRSS11E LINC02987 DYNLRB1 ZNF296 FHIP1A-DT VMA22 LINC02762 ENSG00000250309 SH3RF2 ACO1 PSMD13 MED8 ST7L DNAJC27 NEDD8 LINC01485 ENSG00000251187 TBCC CDKN2A SKIL MIR7-3HG KATNIP SRPRB
DUOXA1 MAFA GALNT11 IPO5 CNGA1 SAMD13 ENSG00000233672 MT1M ZNF767P LINC02983 MCTS1 ENSG00000256500 EML2 EP400P1 COQ7-DT MEGF11 ANXA1 IL1R1 CAPRIN1 CANT1 CNIH3 HOXA1 AC022150.2 PHB1 C7orf25
INTS6-AS1 PLCH1 CHCHD1 MAL2 ZXDC VPS37A CPTP SCO1 LINC01778 CARS1 NR2E3 OSBPL9 RPS7P12 LINC02868 MKNK2 MAPK6 LINC00466 DPP3 JPT1 FAM13C RABGAP1L-DT ENSG00000245904 ESR2 ENSG00000261427 CYGB
CTNNBL1 RPS16P1 AC010542.2 ERCC8 UAP1L1 PLEKHO2 ENSG00000231417 ST6GAL1 ADH7 DENND6A PSMA4 MKI67 ETFBKMT EXD3 TIPRL DHRS3 ENSG00000237555 ZFC3H1 ENSG00000237126 MAP3K9 CXCL17 LHFPL5 HNRNPA0 ENSG00000281311 PTPN1
ENSG00000111850 STRIP1 BARD1 COX6C TBX4 TOR1AIP1 ENSG00000266955 AC026691.1 AL121578.3 WDR5B-DT IGFALS SOX2-OT AL645608.2 RPN2 AP3D1 ZNF692 PDE4DIPP6 H2AC13 COL4A6 ZNF385A LARP4 CTNNA1-AS1 SLC25A26 MT-ND4L DGUOK
AC006076.1 CDC40 RRP12 ZFYVE19 MCF2L2 BDNF ALG8 SLC41A1 GOLPH3L EPB41 ENSG00000277981 RPL5P28 TMEM63C IRF3 LOC124903587 AC119427.1 YPEL1 MCEE AC008808.1 TMEM123-DT SFTPD VRK2 TBC1D13 LOC124900192 RN7SL698P
AL021408.1 INPPL1 COL4A4 VWA5B2 ZNF18 ENSG00000204055 DLGAP4 RPL13 PLXNB1 ENSG00000273654 RESF1 AP003680.1 ENSG00000237352 GNGT2 BMAL1 SIM2 CSNK2B TAF8 ENSG00000278513 PACS2 ATP6V0E2-AS1 RGS12 ENSG00000254233 FARP1 SOD2
MCAM MAMSTR SLC22A5 CDK2AP2 LPIN3 ZC3H7B ENSG00000228055 DMKN THAP2 FOLH1 AC012409.4 AL355303.1 VCF2 LINC00885 C1S IDH3B PIK3IP1 HSP90B1 AC087190.2 SLIT2 DNAH3 GDF9 CDK5RAP3 ENSG00000234872 GOLM2
RAN KIAA0825 CMTR2 GNAS FBL FOXL2 EFNA5 NEK10 HPS4 SNORD118 RNF7 SPATA31J1 ACVR2B ALOX12 ASIC1 LAMTOR3 AK4 ENSG00000244627 NPW MIR4251 TYW1 ENSG00000213264 PARP8 ALDH9A1 AC010997.3
RPL23AP77 AP000864.1 XRRA1 KCTD18 EXOC1 HERPUD1 SPCS3-AS1 IER5 AL445237.1 LOC101927822 GPR55 TEX14 ENSG00000237301 ENSG00000226801 SLC4A2 CFAP74 ALDH1A2 LYPD6 VPS41 ENSG00000207922 CAAP1 MIR4252 NSMCE2 MKS1 FLNA
KLHL29 LINC02343 SMAP2 LRRC37B AC093821.1 ENSG00000226445 DTX1 UGT3A2 RSBN1L ENSG00000257767 ENSG00000276576 UBE2Q2P1 ENSG00000272894 PYROXD1 ATP7B HSD17B1-AS1 AL050403.2 STXBP1 RAE1 PARGP1 C1orf35 ACTN4 RNU6-47P SNIP1 NOC3L
ZNF607 RNF144A NOP9 AL450344.3 MIR5704 KANK1 LINC01194 ENSG00000280040 ATP5MF-PTCD1 ENSG00000270612 RAB11A HSBP1L1 NOS2P4 HDHD2 CSTF1 SARS1 PFDN5 APBB2 STEAP1 CTH CCNL2 ABCC6P2 MIMS1 AL157400.5 CYP2U1
AL162724.1 PNPLA8 ZNF688 PELI3 MIR5089 RUSF1-DT WFDC3 KIAA0513 DPH3 GSTP1 CDH7 GABRA5 ENSG00000260475 NUDT7 PAFAH1B1 LOC124901582 PCED1B LINC00471 STXBP4 ENSG00000272145 EED CHST15 MOAP1 NFKB2 SUGT1P4-STRA6LP-CCDC180
PYROXD2 ENDOU MIR3677 ENSG00000259513 MAPK1IP1L CADPS ENSG00000226604 AL596094.1 SYTL4 CAPS2 LOC101927495 INAFM1 RPL3P4 GORAB ENSG00000272896 H4C1 SSR3 CD99 PI4KB KRABD5 DEGS2 FBXW7 ZSCAN5A LINC01128 TSACC
MIR3667 ATP5F1D SLC25A21-AS1 TMEM238L GTF3C3 UBC TGM5 HSCB MARCHF9 AC004477.3 EIF3L TMEM100 ZNF513 EIF2B2 AKAP10 ENSG00000254363 MFSD12 SLC66A2 TCP11L1 ENSG00000275448 CCDC171 IKBKB PPP2CA NUP85 GMDS
CREB1 ST20 LYRM4 PLD1 AC023137.1 AL499627.1 ENSG00000247324 AC006483.2 ENSG00000216519 LOC107984948 DLC1 AC092069.1 ADAD2 ENSG00000259374 DCLRE1B SLC37A1 ENSG00000266155 LINC02518 TINAGL1 DYNC2I1 AC069503.1 CAPNS2 CAP1P2 NNT CEP131
ZNF532 UBXN7 JAK2 ATP6V1D ACTN3 B3GNT3 AL049780.2 MAPKBP1 ENSG00000231802 ZSCAN16-AS1 ENSG00000216802 LOC105375341 NFKBIL1 CHST12 SELENOH IL5 IFT46 PER1 LMAN2 AL589935.1 WWC1 LINC00472 ENSG00000279764 BSCL2 AC093523.1
ZNF592 RNF39 SLC10A7 MIR3659HG ENSG00000213228 RAPGEF2 FFAR2 IRAG1 B4GALT6 AGPAT5 ENSG00000250247 EDN3 ENSG00000273345 LINC01932 SLC24A1 STIM1 FAM229B SLC9A6 PPID PTPN21 PCED1B-AS1 RNA5SP74 OVOL1-AS1 NACC1 AC114401.1
PARVA NUTM2A-AS1 MCF2L LOC124901405 BRD4 LPCAT3 ZNF252P-AS1 MTHFR GSEC ZNF248 PAGR1 N4BP3 FUT3 EFNA4-EFNA3 CST5 NIPSNAP2 TCTA BLTP3B-DT CDH6 ZNF84 ENSG00000233891 EPB41L5 AC005972.3 PLEKHB2 HMGCR
PAQR5 SEMA4C MAF1 DRAM1-AS1 ENSG00000279859 UQCRQ VPS53 MIR4669 DHDDS SVOP TTI2 SEL1L SNW1 MYH10 ENSG00000226330 TRMT112 ENSG00000257953 LBR PRDX4 ITGA6 USP53 NCOA1 IL12A-AS1 AC013356.3 IQUB
ATP6AP1 TRIM25 AC013451.2 ZDHHC12 BDP1 ZNF667-AS1 TRIM69 TFDP2 DDB2 ENSG00000260018 ENSG00000236012 KIFAP3 TIMM17B CCDC180 RBBP8-AS1 ENSG00000257531 MYO6 ZNF467 SLC38A8 RHOH ZNF791 ADAMTS7 EXOC6B KRI1 VPS52
RUFY1 BEX4 ATP2B4 RAB31 ENSG00000275634 SEPTIN7P1 KCNQ5 TNIK NOL11 LRRC26 ADGRE3 ENSG00000256591 CPA5 LARGE2 NSD3 ENSG00000249427 TEX55 PCDH8 GPHRA FAM91A1 ENSG00000259558 TEAD3 ADSS1 ACP6 LMO3
AL157400.3 LINC01016 CD276 MIR6720 CCZ1B PARP4 ENSG00000272617 STMN3 RNF111 DUBR RPL7P37 FLT4 GRHL3 C20orf203 ANKRD36C MSMO1 ELAPOR2 AR SHLD2 TIGD7 TUBGCP2 ENSG00000272146 AIDA PDE2A ENSG00000258469
MED30 DDIT4-AS1 ZFP37 ENSG00000231711 ZNF84-DT EVPL KRT17 EIF2B1 TRIM26 SNU13 ALKBH4 PSMB5 AC004895.1 ADGRA1 WDR44 ENSG00000175841 JAML LAMA4 LINC02912 GPAA1 NDUFB8 PPP6C CYREN ARPC4-TTLL3 SINHCAF
TTC22 MRPS14 IFNGR1 ENSG00000271853 AC103809.1 LINC00964 EGLN3 ENSG00000270177 LINC00467 CD34 AC129492.2 SULT1A2 ZNF501 LINC02724 ZNF318 RNF217 CCDC39-AS1 NDUFC2 ST3GAL1 ENSG00000276784 RXRB AL137856.1 UBE3A PAAF1 GPAT3
NDRG1 METTL22 LINC03057 S100A9 ZNF862 HEATR5A-DT AL049569.1 PASK PRELID3BP5 ENSG00000263809 LNPEP MTSS2 CXCL8 TYSND1 MPPE1 CRYBB2P1 SQLE CYP46A1 TRAPPC2L EPB41L2 AC245041.2 LINC00867 FZR1 ENSG00000282870 SLTM
FBXL8 ENSG00000260874 PYGL CD300LG LNX1 ENSG00000278922 NAIF1 PTPRA ADPRHL1 ENSG00000237274 RCC1L OXR1 NRN1L PRUNE1 TMCO2 DMAC2 ENSG00000259984 RASA3 PARP2 PAX5 ENSG00000259459 AC027801.1 MIR4799 FOXJ3 RNA5SP71
ENSG00000279223 ENSG00000279332 TRAM1 CITED2 MIF4GD TP53RK TMEM214 B3GALT4 CLDN4 NME7 ENSG00000234494 H2BC15 LOC124903852 MT-RNR2 HLCS GALNT3 PICK1 TMCC2 KAT8 MPND ENSG00000270344 TRIM16 RBM28 RPS20P20 PSRC1
SNORD33 AL121829.2 C1orf226 ENSG00000225302 ENSG00000233246 RAET1G NOTCH1 ENSG00000214145 CERS3 TLN1 LINC00028 CPSF3 USP43 ZC3H4 NDUFA3 SRSF7 LOC124906712 FGF4 AL121906.1 CYP4F11 STRA6 RASSF8-AS1 CANX MFAP5 ZNF503
RPS19 UBAC2 MAP3K7CL CD68 PICART1 HARS1 MYO15B UBE3D AC007686.3 BHLHE41 NDUFB6 LINC02098 SYNJ2BP-COX16 CCDC71L HS3ST1 FA2H PPM1B TNFRSF13C ENSG00000277035 LOC646012 DDX39B-AS1 ACP2 VWA5A ENSG00000237336 ASTILCS
STMP1 CD19 TNFSF12 SPACA6 TM4SF19-AS1 ENSG00000234699 ENSG00000274086 MRRF ENSG00000256904 TMEM167A UNK ENSG00000227181 KEL RNU7-116P NPIPB2 DENR TANGO2 INAVA AC007998.4 MFAP1 U2SURP KLHL13 DHRS13 RAG2 RPIA
ING2 SUCLG2-DT RNVU1-6 CTSC RNU6-178P DOCK2 MTMR14 XBP1 MED26 DLGAP1-AS6 ZMIZ1 EHF ZNF598 ENSG00000282501 IGFBP2 CCDC34 SLC6A12-AS1 ENSG00000224614 GRIN2A CD27 TCHP ENSG00000260005 ANKRD40CL ENSG00000256861 POLR1E
AQP4-AS1 ZNF22-AS1 CDH20 GNG5B ENSG00000246250 LAMA3 ENSG00000248231 MARCHF5 FAM87A MRM3 RNF224 ENSG00000217862 TUFT1 CALD1 BCL2L1 ARL2 FNTB SCARB1 FMR1 MT-TV VCPKMT ALOX15P2 NTHL1 TOMM6 PTGS2
GGTLC2 BPTF C16orf46 AC135388.1 OXNAD1 CDS2 ARID2 KCTD9 ERP27 GPR141 Y_RNA MAN2B1 ZNF184 CNGB1 NOP10 RNU6-1236P FKBP2 SRP19 WSCD1 MED15 SAV1 TRAPPC8 LYPD6B HINFP CALHM3
CLIP1 CKAP2 NCOA7 RNA5SP18 RASA2-IT1 BABAM1 TOMM40 AC018690.1 SLC36A1 CEP20 ANXA2R-AS1 ZNF610 SNORD12C RIPOR3 UBE3B AC018730.1 GATA6 RAB11FIP5 TYW2 ZFP1 ZBTB7C CHP1 LIMCH1 CSMD3 FNIP2
HELLS ODAD4 SLC25A25 MAP3K5 CASC9 PRMT3 UBAP2 MRPL24 APOBEC3D PCDHB3 P4HA3 TXN RNU6-563P LDLRAD4 SYVN1 LOXL1-AS1 CD24 DAPK1 LINC00540 SMAP1 SH2B3 RAD23A PARD6B IFT22 RPL13A
GRIA4 ZNF106 WNK4 ODR4 PUSL1 RAB3IP-DT CFAP68 NOS3 AL358472.4 AC093083.1 ADIRF AC026770.1 EPIC1 ENSG00000064489 NDUFA2 BCDIN3D AC105219.2 ENSG00000230438 UEVLD PKNOX2-DT CALCOCO1 ENSG00000279140 APOL6 AC092354.1 YARS1
AC011445.2 CTBP1 ENSG00000235319 ZNF687 AC004908.2 CCDC86 AC121338.2 TPST1 SEPTIN9-DT RNA5SP160 APC C16orf86 CNDP1 CLINT1 ENSG00000181222 NIFK MEGF6 ZNF440 SLC37A4 UBE2C SORBS1 HOXA5 AC004917.1 FBLN5 LSM12
LOC100422398 OSGEPL1 XXYLT1 ENSG00000277764 ENSG00000254483 MIR550A3 FANCG GNAI3 MTF2 PURPL MSL2 DPH5-DT EVA1C AL133243.1 SDHA RPL7AP80 TMEM45A SLFN12L MLH3 LOC124902101 ENSG00000188185 AC027237.4 H2BC18 SUCLA2 PRR5
ENSG00000223899 KDM1A RNU6-925P SPRR3 TUBB6 LYSMD1 ENSG00000278991 ANAPC7 ZSCAN16 LOC124904048 BLMH TENT5B LOC101927468 GPR19 EIF4H MOCOS TMEM201 TXLNG ENSG00000275784 H3-3B KCNK5 CSKMT UBE4A PRKAR2A-AS1 CYP26A1
ARID1B DHX8 AL583722.4 BLOC1S5 TNFSF10 MOB4 HACE1 CCDC61 SQSTM1 CSPP1 ASXL1 NAXE CASC2 TRAF1 P2RY6 ZNF697 ZNF195 ENSG00000239985 ENSG00000119812 FAM168B ABCA7 FAM217B ASB16-AS1 TMEM41B ZNF143
LINC00940 ZEB1 TP53 RNF222 CCDC192 FSIP1 RAPGEF4 SLC12A9 KIRREL1 TRIP6 GJB6 CCDC159 ENSG00000260899 TMT1A CREB3 LOC100419928 SREBF1 MECOM SMAGP MANBAL KCNJ11 IPO11 ANKRD23 CPEB3 TGFBR1
CXCL16 MIR6784 PIGW KCNS3 NDUFAB1 ENSG00000227028 PVR COPS7B RNPEP TFPT MVP GRIK2 ENSG00000280050 CCDC47 UBA3 PERP MAP4 AC008440.3 MITF SUCLG1 DHX29 ZMPSTE24 DPH2 RNU6-1 RMND5B
VPS33A LINC01910 TMEM102 VAT1 PGAM1P5 GRN MAOA MAHAC GGCT C2CD4A AL136982.7 SPCS3 TUBB2A RTCA ERI3 TGS1 LOC100288416 USP8 MED25 HTR5A DDOST RAB13 BTC ENSG00000260233 NSRP1
CST6 CCDC57 MIR762HG ZNF514 RIMS1 COBLL1 CD9 CPLX2 FBXO31 SSTR5 AC010883.1 AMZ2P1 OTUB2 ENSG00000273155 MRPL3 ENSG00000261595 HES7 SLC35F3 ARPC1A OSBP2 TSC22D2 ARSI TKFC FAM168A SNORA72
LINC02753 AL138762.1 ENSG00000273658 CST3 TULP3 CIDEC S100PBP KRT18 ENSG00000205794 LOC124902826 NMNAT1 AL023806.1 SGSH WWP1 MT1X ENSG00000202360 ENSG00000239500 SMAD7 LOC124900402 IQGAP1 KCNH2 OR7A5 MRPS11 AMBRA1 TMEM108
CNTN4 DDX56 FAM199X NUP42 CROCCP3 JKAMP CPSF2 NEAT1 SCP2 MTCH2 SCAMP1-AS1 ENSG00000145979 LINC00687 KIAA1191 AC121757.1 NRF1 TACR1 SMNDC1 KCNK16 FLYWCH1 NOLC1 MINDY1 GOLGA4 DDX23 ZFAS1
HAS3 NR3C1 CALHM2 RPS28 PHC2 GRIP2 DSP ENSG00000255104 MIDN GORAB-AS1 EDC4 ATMIN KLK6 ENSG00000280303 PRKAR1A IZUMO4 UMPS ENSG00000251591 SMG5 HEATR5B AC147067.1 H2BC10 CALML4 SLC35E3 PIP4K2C
ABAT PPM1A ARL8A GALK1 CDH13-AS2 ZNF627 AL357673.2 ENSG00000257649 CCDC97 NOB1 LOC100129589 AL049536.1 NEB ARSD FNBP1 SEMA6C ENSG00000125695 PSPH LOC124904767 ECSIT RBM34 STOX2 TRMT5 MYLK ZNF569
TIA1 PTPRG-AS1 DENND1B MTURN KIAA0319 CLIC1 CASK RCN2 MMP1 KLF5 VWCE RAB11FIP4 GBE1 CLEC7A AC243829.1 RPRD2 MDH1B JPH1 STX5 CCM2L TIMMDC1 Z94721.1 GID8 NCBP1 ADGRG3
AGTPBP1 RHOG GLTP SEH1L COPRS ENSG00000261832 SLC35H1 CROCCP2 INKA2 MEOX1 RINL RNU6-873P FAM161A TNFRSF10A-DT ENSG00000237620 COA7 AC016586.1 SLC61A1 WDR3 CRYZL2P-SEC16B MRPL13 SBSPON OPTN DNAAF4-CCPG1 GPAM
CMC1 NDUFS6 GATA2 CABLES2 ITPR1-DT AC005304.1 INKA2-AS1 APOL2 AL356310.1 LITAF ENSG00000279836 ARHGAP28 C2CD3 BICD2 TUBB3 SLC7A8 GLIPR1L2 LRP1 TRERF1 ENSG00000262962 ENSG00000250016 ENSG00000279825 MTRR TMEM45B MATN1-AS1
AC055811.1 RNU6-1330P PLA2G6 CMTM7 CDK19 PECR XKR9 ZNF737 EFR3B ENSG00000280607 HS6ST2 GALT CTDSP2 SMTNL2 EGR4 SEC22C KASH5 ENSG00000198106 SPG11 AL590787.1 UNC13B OR10AH1P ENSG00000257433 TMEM169 USP13
GPN3 AC084082.1 PTPA FBXO3 GLRX SUGT1P4-STRA6LP KDELR3 MIR548Q SH2D6 SNRPCP8 APH1A CTDSP1 NKAPP1 HLA-E RNU6-937P TMEM94 CWC27 TMEM105 MROH6 INTS3 LOC107985535 SLPI ZNF397 HCG15 RNPC3
PPARGC1A ENSG00000218561 ALDOC TGIF2-RAB5IF RNA5SP283 PDLIM5 NTN3 DMD EHD4 AL161937.1 MTA2 C17orf75 LINC00574 ZNF281 DENND2B ENSG00000258793 LANCL2 GORASP1 PRIM2 LINC03033 ENSG00000226747 MRPL58 EIF4A1 SLC44A1 CCDC28A-AS1
ENSG00000266527 B3GALNT2 FAR1 CYCS AMOTL2 SH3BP1 CSH2 TANK NQO1 EDF1 COPB2 CHRM1-AS1 LOC124907725 AC091212.1 CISH SEC14L2 CPAP PRMT2IP ARHGAP40 LAMB2 MRPS5 THRB BIRC6 MIR378D2HG NR1H2
DYNLT2 OVOL1 RARA VSTM2A ANO2 HGH1 AFP MRPL33 RASSF3 ENSG00000251521 DNAH10 ENSG00000235084 ARHGAP31-AS1 SNRPB LOC124902537 LOC105369728 SON TASOR ENSG00000264148 GFPT2 RBP1 MEX3C ADGRA3 D2HGDH TTC14-DT
PRXL2B RPAIN MALSU1 AL590714.1 PTGER3 FBRSL1 HCCS-DT MYLIP AC010273.3 MSX2 ENAH AZI2 DPY19L4 LEMD3 STK17A PIK3R3 NEBL UBR5 CCNO-DT MTERF2 CDR2 SAMM50 EXOC3 PACC1 PARD3
SRI GTSE1-DT ENSG00000258691 JAGN1 SLC48A1 LINC01751 SLC29A2 ENSG00000274949 TRIM6 ENSG00000267228 LOC124900476 CINP SSBP3 NIPSNAP3B NUP37 AP006621.4 MICAL2 CAPN10 GCOM1 ENSG00000261029 ENSG00000232065 LINC01179 ENSG00000280987 CBX6 RER1
SF3A1 TBC1D16 LINC01968 CRPPA ELL3 KRT18P65 AC114803.1 COG8 SIDT2 ENSG00000166272 AL392046.1 AC007491.1 SRRM1 RNU1-123P G2E3 CAPN1-AS1 SEMA3A TNS2-AS1 ZBED11 ENSG00000268790 TAF6L OCIAD1 TRPV4 AC009041.1 ZNHIT1
ZNF563 AMIGO1 GABPB2 CNOT9 NUDT21 AC020978.4 PILRA RAB11FIP1 CA13 ABHD2 RAB14 SLC35A5 ENSG00000245750 LENG8 DCAF16 CAMP CXXC5 PSTK ROM1 UBE2V1P4 ENSG00000280331 RGL1 CTPS2 HASPIN COL8A1
PIGK CGB7 SRXN1 THSD4 GLDC SFSWAP ENSG00000259275 NRXN3 MGST2 BAX GATA5 SLC5A11 BFSP2 AL365356.4 ODF2 RP9P ZNF626 ERG MAP3K12 ENSG00000227644 DEF6 DYNLT3 NUP93-DT TMEM91 PAIP2
PADI4 FUCA1 AL355773.1 SPEF2 RAP2C-AS1 MARCHF7 AL360268.2 ENSG00000206120 MIR153-1 LOC102723834 DKK2-AS2 ANXA7 AL592295.4 SRP68 APEH LOC124903750 POU3F1 MGAT2 RSPO3 ENSG00000261437 VDAC3 ENSG00000275915 CIMIP6 ENSG00000262583 ARHGAP44
LOC105370969 ENSG00000261759 TMEM18 C5orf52 CLUL1 MIR548AX ANKS6 GON4L AC093512.1 AL513321.2 ENSG00000259132 SEC63 AC098614.1 IRF2BPL PI4KA AC026495.1 HLA-DMA SMIM20 BLNK ENSG00000231566 FGFR1OP2 RAB11B SDCBP2-AS1 SNX10 ENSG00000254310
MRPS28 PEX39 RASSF7 TRAPPC9 CYP1B1 RPS20P23 IRF2BP2 SLC15A4 ABLIM3 ATG16L2 PELO OSMR AL161729.2 SLC6A20 MVB12A SCARNA13 AL158211.3 THUMPD1 ABI3 CCPG1 ZNF775 S100A11 USH1G NUMA1 PCDH7
FAM50B ENSG00000258967 AC009093.2 LINC03140 ARHGAP25 MIER1 GSE1 ENSG00000272931 LZTS2 RHOBTB3 ADGRB3 EPAS1 PLIN3 HSD17B12 LINC02361 QSOX1 NDUFAF6 ENSG00000261886 ERVH48-1 MAPK10 SMC1A LIMA1 KCTD2 RAG1 MARCHF10-DT
HMGB1P49 DMXL1 RN7SKP114 CHAF1B MINCR ENSG00000269961 MRPL41 GUSB PELO-AS1 VAMP4 ENSG00000256276 MIR4510 BAG1 EEF1AKMT3 UPK1A CAPS PITPNM3 KIF18B DIXDC1 PDE4B KDM7A ASXL3 PRICKLE2-AS3 ASB15 HCN3
ACAA2 VWA8 DYNLT1 MATR3 CEP63 TUBGCP4 MTRES1 CCDC144CP AC067747.1 AL583839.1 ZFAND3-DT ZNF622 AHNAK2 FAM21EP COQ6 S100A4 ADD3-AS1 SAMD15 PDE7B-AS1 ENSG00000283208 GNB1L PINX1 CHST6 LLPH SNORA16A
ENSG00000273299 DNAJC2 AC114956.1 PCDHGA5 MEF2C-AS1 SLC71A2 CDYL STAT3 WDR55 DDX51 TMEM51-AS1 MIR938 AC007679.1 PDE1B TRNT1 COX20 CCDC93 AC118553.1 PLPP3 CREBBP TAF3 RLIG1 CRHR1 ENSG00000225914 BRINP3
HOXB3 DDX19A OAF RN7SL749P SDR42E1P2 RPL36AP21 C1orf21 BUD13-DT LMCD1 SLC39A3 ENSG00000254610 NDST2 HIP1R ENSG00000215440 DCLRE1C GLMP RNU6-951P SYNCRIP PSME2P4 HMGA2 ENSG00000197182 LYZL1 TMEM191A ENSG00000215464 S100A1
LOX ENSG00000233792 ENTPD1-AS1 AC106795.3 PSMB10 TMEM229B IGF1R NLRP3 RAB6C-AS1 MIEF1 GLRA1 TTK TMEM179B PLEKHB1 GGCX DCAF4 ANP32E EOLA1 ENSG00000262408 VPS33B-DT TSPAN33 SLC9B1 AL732437.1 TOM1 LNC-LBCS
EFL1 BOD1L1 RPL18A FUCA2 COL6A2 LMNA GTF2IP12 ENSG00000264093 RAD9A ARRDC3 CSNK2A1 RNF32 YPEL5 HARBI1 ENSG00000255439 GTF2H3 NKIRAS1 HELZ PIWIL3 FRAT1 TBILA PLEKHG6 RHBDL3 ANO9 ENSG00000177337
ZFAND2B ENSG00000259687 RAP2B LINC02722 SLC30A4 NUDCD3 ENSG00000269516 GNL1 MDM4 ENSG00000214796 AC108134.3 CACNA2D2 PIMREG OTUB1 LPP-AS2 ULK4 PSEN2 MIR4453HG ZNF778 AC017048.3 SPINK8 PIGU MAPK6-DT SMKR1 LRRC2-AS1
KBTBD6 JARID2-AS1 ENSG00000283143 GLI3 VCP TMEM127 JMJD7-PLA2G4B AL589843.1 SLC28A2-AS1 UQCC5 FZD3 ENSG00000279143 ENSG00000228252 ELMOD2 AC015908.4 RBMS1 ZMYM2 TSPAN10 MFAP3 WDR27 ENOSF1 MITD1 GRB10 CETN3 FAM3C
HSP90AA1 ENSG00000259577 CYP4F12 ETFA NSUN5 KRT89P SBF1 NUDT11 ACOX1 CLEC16A ENSG00000280916 MKRN2 ERGIC3 PLA2G12A ENSG00000231187 RAD18 LOC391092 POLR1C MT-TT MAFTRR CNOT7 SEPTIN4-AS1 DYRK4 ENSG00000265008 CABIN1
DPY19L2P2 DDX27 ABCF3 TRAJ38 FLI1 LIN37 RNA5SP492 ABCA17P ENSG00000225039 AL355607.1 ENSG00000223812 AC004053.1 PRDX1 ENSG00000250770 RCC1 ZNF552 AC068189.1 BLTP3A AL355001.2 ADAR MTMR10 RN7SKP235 AL390294.1 INSL4 SZRD1
ANKFY1 ENSG00000272410 SANBR ZNF398 ENC1 ENSG00000250564 FLNB NR4A1 GUF1 ENSG00000258989 RBM27 TESK1 AC079313.2 TSPAN4 MTBP FAM234A NALCN ENSG00000240429 RSPH14 HSD17B6 C1orf167 WDR81 KIAA0319L CYP1B1-AS1 HLCS-AS1
USP18 ENSG00000283064 ENSG00000237980 EPS15 VEGFA PSMG1 ENSG00000244479 MEF2A GGPS1 ENSG00000260526 SLC25A36 LRRC23 ENSG00000263307 TAF13P2 RN7SL259P RHPN1 ENSG00000275827 ZNF585B ERICH1 UBA6 AC125603.1 ACSS3 C6orf120 DECR1 ZDHHC21
KCNB1 ENSG00000266202 AL139035.1 LINC00939 APTX ZNF43 CCNH TOB1-AS1 AC024575.1 ASL DOC2A PCCB NDUFB8P1 ADAMTS7P4 FAM167A RIC8A ENSG00000230641 CDAN1 DNAJB14 ENSG00000251396 SLC35E1 ADSS2 ENSG00000260213 ENSG00000234784 AC002563.1
ZBTB48 ANGPTL6 AL138760.1 SH3GL1 CSNK1E DDX42 ENSG00000258125 DTX3 TOP2A DZIP3 CHD3 GOT1-DT TMC8 SARM1 STX11 LOC101927609 PKD2L2 ARAF CDKN1B DNALI1 DDHD1-DT DIAPH2 MIR1260B ISG20L2 ETNK1
RAB43 LINC02210 ALG6 AL360268.1 BECN1 OGT ENTPD7 AFF3 CAB39L FMO9P RN7SL418P NOP14 CCNT2 MYO9A SHQ1 AC008764.6 B4GALT4 ORC2 MRPL35 PDZK1 GPD1L AC117383.1 ALG2 KBTBD8 SH2D7
CENPN AC093668.2 NFE2L1 ZFYVE28 LINC01779 GABARAP ENSG00000228543 ENSG00000280153 TM4SF1-AS1 SMIM14-DT CCN1 HDAC3 SGPP2 SRMS R3HCC1L SELENBP1 SMPDL3B PGPEP1L EIF2B4 C14orf119 AC107294.3 AC105020.6 BORCS5 HBA1 TMPRSS3
SLC6A12 TBX18 TRAPPC6A ANKRD49 ENSG00000236420 ZNF763 GPR180 GOLGA6L2 ENSG00000197536 SLC35D2 DPY19L3 S100A16 AHRR NDC1 ENSG00000242507 AC243571.2 PSMC6 ENSG00000250979 ATP8B2 HYCC1 AC034223.1 ENSG00000273571 ZDHHC3 ZNF786 LINC00851
AL731575.1 CYP2C23P ZDHHC20 SBDS MS4A6A BBS4 CAMLG C12orf42 SLC66A1 OXLD1 INTS13 ENSG00000274836 RCCD1 TCAIM PKIA CHILL1 ENSG00000250762 LURAP1 LOC124904582 NDRG2 TPD52L2 TRIO REL HERC3 RHOV
PPAT DDX11-AS1 MFAP4 ZNF890P ZNF81 ENSG00000184220 PSMD7-DT ENSG00000231294 NCBP2AS2 MCTP1 MAP2K1 LRATD2 NSL1 MAZ AL161668.1 KLHL9 ATF7 RIN3 RO60 ANKRD13D TAOK2 SSTR2 TM4SF1 OTX1 ESF1
YME1L1 ZNF746 TMEM67 AC110285.6 CREB3L1 H3C8 SSNA1 ENSG00000215452 PCF11 RABAC1 ZNF879 VCAM1 CHRNA4 LINC00311 FRMD8 NAMPT-AS1 SLC16A14P1 COX18 DHRS4L2 LINC00492 HNRNPK RNF24 LINC02122 FOXP4 TXLNA
CCDC12 SLC52A1 PYGM RNF41 ASPH NTAN1P3 MLLT1 OVGP1 ENSG00000250600 DNAAF10 ATG10 ENSG00000274874 ENSG00000263096 RAB15 DKK1 GNPDA1 AC092295.1 PROCR LIMK2 LTBP1 KATNAL2 AC020934.2 RPLP0 MYBPC1 SKA1
LPAR2 SNRPA1 ENSG00000279515 ZAR1L TRIP10 C9orf85 CHURC1 DDX6 YBEY ID3 AC087289.2 UPF1 ECI1 MCCC1 DMAC2L ALDH5A1 SPECC1L DSCAM-AS1 GLYATL1 U2AF1L4 MIR4530 ATF4 COX7A2L DNAJB13 PMVK
INPP5K TRBJ2-2P MTX3 SCML1 DNAJC11 DTNA MTM1 ENSG00000267334 ENSG00000264538 GAN ENSG00000280060 LINC00896 SPSB3 ASH2L EXOSC4 SPATS2 ENSG00000120709 RNU6-1105P GTPBP4 LINC00941 CLPTM1 SOD3 TTLL4 HIF1A POLR2B
UBE2E2-DT ADAMTSL5 ANKRD22 WIPI1 ENSG00000267408 TMC1 SPON2 AC074194.1 ENSG00000267261 TTC9C SIRAL2 SETD5 AC011466.1 TMEM254 ENSG00000238013 SETBP1 HSDL1 KLF2 FTH1 AL590560.2 FOXN3 MIR4638 NKAP ENSG00000272523 FLNC-AS1
NNMT CYLC2 MAPK14 MDS2 LACC1 PRR12 HTR7P1 OR4F6 ZNF652-AS1 ENSG00000266256 XDH NFYB ENSG00000228512 HCN2 UBALD2 AADACP1 RCC2P4 CCDC126 IQCH-AS1 TTC9-DT MISO1 RN7SL615P DEPDC1-AS1 LSM14A HBS1L
TMPRSS11A MIR4449 NDUFB5 NUDT14 AP002433.1 WRN ZC3H7A GBX1 HRK UQCRH SLC40A1 C10orf95-AS1 DNAI4 GRK2 ARHGEF16 ENSG00000231304 AL355870.1 ENSG00000279850 MFF-DT HR PRPF19 ENSG00000257894 ERP29 FERMT1 SLC2A9
PMEL TFB1M AC079384.1 AC022034.4 HOPX MIR372 HSPA14 ZNF714 AC026803.1 SNORD95 COL18A1 SBK2 DONSON HSD17B1P1 PTK6 ENSG00000249378 EIF2D KRT18P46 CLNK HEATR6 CHIT1 ARHGAP17 YBX2 ADGRE5 ENSG00000260285
ZNF407-AS1 G3BP2 RPL7P54 LOC124904382 DNAJB12 POLG-DT ENSG00000279029 AL139241.1 GSG1L2 ABCA1 TBKBP1 NHSL1 ASCL4 ANKRD50 RAB11B-AS1 DGKQ RHOD ENSG00000283299 ENSG00000211808 ENSG00000267179 NFAT5 GPR143 COL4A5 LRIG2 ENSG00000274265
MIR205HG RABL3 TREM1 CHN2 ATP6V0B ELK4 NCKAP1L ZDHHC7 IMP4 NFXL1 RNF181 AC104187.1 RBPJ AC002456.1 ORMDL2 RNU7-26P LINC01664 HOMEZ PIWIL2 RPE DENND5B-AS1 AAAS RAD17 LIX1 CLCC1
CDC25C DPEP1 HOXC11 ENSG00000262708 USP15 PRKCZ AC015712.1 GRAMD4 MIR100HG P4HA1 STX18 CNNM4 LOC105375303 DNASE1L1 SGSM1 RNA5SP481 CHRM3 DHRS1 LAMTOR1 SAC3D1 SNHG17 HIPK1 ENSG00000180610 UQCC6 SLC25A40
CENPL ZNF287 KLRG1 SLC71A1 RNU7-59P ZBTB38 SMARCD2 NPHP1 FBH1 EP300 ENSG00000260565 TMC4 TMEM52 RABGGTA ENSG00000239969 POLK ENSG00000253784 STAMBP ME3 TBK1 LIN54 CHD6 PHF8 ERO1B C1D
AC073288.1 ARHGAP11B-DT TAF13 TCF15 RNF32-AS1 ENSG00000186047 FAM86JP CRIM1-DT SIKE1 GZMA TRBV8-1 AC022146.2 AFG3L1P METAP2 SLC25A21 RERG ANKRD40 CLEC4M CYP2E1 RANBP10 CYP1D1P ENSG00000260729 FAN1 ARHGEF5 GTF3C4
FST DCAF6 PDP1 DOK1 PTGER4 CDCA3 FER AC009495.3 RNF213 AC087752.3 ALK ENSG00000188086 GABRB3 MT-TL2 DERA WNT3 ENSG00000244167 CRTC3 AL450992.1 MAGEF1 GLRX5 DNAJB1 MLPH C3orf86P SLC31A2
HOXD12 MRPL18 LOC101927557 AL137060.3 PLCXD2 MBOAT1 CAPN1 POLG2 RMC1 ARHGAP33 ENSG00000237298 CCT6A OSBPL10 AC239800.2 FH ZDHHC23 ENSG00000250508 SNX15 STK38 ENSG00000204060 LINC01944 UBE4B ENSG00000229836 CTU1 KPNA4
ENSG00000267764 ENSG00000230992 AC011518.1 PSORS1C1 ENSG00000188223 CAPSL-DT DMTF1 RHOA COMTD1 ANKRD19P AC091544.4 CCDC102A ENSG00000241228 KRT15 LRRC59 B3GALNT1 ENSG00000226652 AC025048.1 RNF166 SOCS3-DT IDH1-AS1 LOC100996660 TET3 DEDD RNU6-709P
FRMD3-AS1 MMP24OS STX16-NPEPL1 AC010654.1 PQBP1 LINC01895 ENSG00000259251 CYB5R2 ENSG00000253603 LOC124903372 BUD23 AC027575.2 PRDM10 PPP1R13B MGAT4A STIMATE DHRS9 CIPC VIPR1 NUP188 AC124067.2 ELP5 FAM110B NPM3 MAPK8IP2
TRIM41 TSR2 GAR1 TENT5C TJP2 SPATA1 GPC1-AS1 C9orf43 CREB3L2 ANKFN1 RNU1-108P AC093072.1 DCDC1 KARS1 DARS2 AL138831.2 TRAPPC10 ADAMTSL2 GHR LGALS8 ARHGAP11A LOC105369885 ENSG00000124224 ENSG00000248121 SLC25A10
NR4A2 C1orf74 EGF EPM2A-DT ARL8B RBM3 ENSG00000272556 ENSG00000267059 AC073508.3 LOC100420879 PRKAB1-AS1 OPA1 SNHG12 TMEM170B PKD2 GLIPR2 ENSG00000257512 CCDC50 ZKSCAN5 TBC1D23 TAF4 IK SUPV3L1 HSPA2-AS1 ACACA
KLF3 AC108002.1 EDEM3 FCGR3A OGG1 ENSG00000283563 HOXC13-AS ZNF169 VRK1 LRSAM1 AC016773.1 PTCD2 F11R EMC7 BRCA1 TMPRSS4 ENSG00000248278 CBFA2T3 MYL12B ATP13A4 RAB3D GGTA1 ENSG00000238065 CAMK1 ZNF708
AP001085.1 AC103740.2 SYNJ1 ALKBH5 HNRNPDL YIPF2 BTF3 RPL27 TBX21 SNRK PWWP2A PLEKHA4 FAM186A MYT1L ZNF320 MIR4279 BOLA2P3 ATXN7L3-AS1 GBP5 BRD2 TXNRD2 YPEL3 RFX8 TMPPE ISOC2
MTREX C6orf15 BNIP2 PSME2 ENSG00000241362 ENSG00000271064 FICD ACADM ENSG00000254065 IGLV1-51 WDR90 IL17RB CSK ITM2B ENSG00000280299 EWSR1 NPNT MAP9 HGD HIP1 AC078802.1 HACL1 ENTPD6 DNTTIP1 DSCR4
HIPK3 ENSG00000230091 ENSG00000214646 AC018521.7 PTPN20 ENSG00000230165 MOGAT1 ENSG00000260455 PRKACB PRR15 CCDC102B BBLN CFDP1 JPT2 SMG6 H2BC17 SPAG8 ITGA7 SLC12A4 WDR17 RTN4 AL445309.1 GPR22 ENSG00000276418 ANXA6
MAP3K1 LIG1 TRIB3 RPL7AP82 AL049874.3 ERCC6L2-AS1 ENSG00000248903 TRDMT1 TMEM129 METTL8 USP40 MIR22HG CYFIP2 LOC107984643 KCNK1 LINC00479 ZNF300 PROS1 TACC3 RCOR3 TSPYL2 CYTH4 CRY1 NDUFB4 VPS35L
TFAP2B FAM20C VEPH1 FOXD2-AS1 SNHG3 GVQW3 ENSG00000255663 ZC3H14 SSH2 ZNF487 MIR8071-1 PET117 ENSG00000275645 SPATA32 LOC124900530 KAT6B POFUT1 AP2A1 ENSG00000244265 ZNF571 HIGD1AP13 KCNV1 RPL24 GIRGL PRICKLE2-DT
RNU6-1317P IGHV4-4 BATF2 PSMB4 OTULIN PDIA3 RNF128 PLAG1 SLC35F6 AQP5 AL109811.1 SYT12 LINC02579 TAPBP IFT27 ATL1 ENSG00000273291 LOC105370792 AC005540.1 EML3 PTPN3 ENSG00000242737 LINC01535 GRIK5 DHRS4-AS1

Factor: GRHL2 (grainyhead like transcription factor 2)
